Organism: Homo sapiens
Source: Enrichr library Rummagene signatures
Set type: gene sets mined from supplementary tables of open-access papers
Resource: https://rummagene.com/

Labelled up (10):
- ARL13B (ARF like GTPase 13B)
- ARMCX2 (armadillo repeat containing X-linked 2)
- ATXN7L2 (ataxin 7 like 2)
- CDK5R1 (cyclin dependent kinase 5 regulatory subunit 1)
- CHST10 (carbohydrate sulfotransferase 10)
- EGR3 (early growth response 3)
- FAM221A (family with sequence similarity 221 member A)
- FZD8 (frizzled class receptor 8)
- LRAT (lecithin retinol acyltransferase)
- PLEKHO1 (pleckstrin homology domain containing O1)

Gene list: PMC8967035-pone.0262378.s009.xlsx-CPI1612 5 nM up-ZR751
Study: PMC8967035
